Organism: Homo sapiens
Source: Harmonizome dataset TargetScan Predicted Conserved microRNA Targets
Set type: microRNA
Association: target gene-microRNA associations predicted using conserved miRNA seed sequences
Measurement: association by computational motif search

Genes (13):
- FOXP2 (forkhead box P2)
- CTNNBIP1 (catenin beta interacting protein 1)
- KLF12 (KLF transcription factor 12)
- COXFA4L2 (cytochrome c oxidase hypoxia associated subunit FA4L2)
- IGFBP5 (insulin like growth factor binding protein 5)
- MXD1 (MAX dimerization protein 1)
- OSR1 (odd-skipped related transcription factor 1)
- SRCIN1 (SRC kinase signaling inhibitor 1)
- RBM14 (RNA binding motif protein 14)
- CAMKK1 (calcium/calmodulin dependent protein kinase kinase 1)
- ZDHHC3 (zDHHC palmitoyltransferase 3)
- CREBZF (CREB/ATF bZIP transcription factor)
- SEPTIN11 (septin 11)

Gene list: hsa-miR-3197
Link: http://www.targetscan.org/cgi-bin/targetscan/vert_70/targetscan.cgi?mirg=hsa-miR-3197
